DGIdb Drug Targets 2026
Organism: Homo sapiens
Source: Harmonizome
Sets of proteins targeted by drugs by data aggregation

PHENYLACETYL-ARG-VAL-ARG-4-AMIDINOBENZYLAMIDE: PCSK5, PCSK6, FURIN, PCSK1
AMG-1: IDO1
[3H]SP (HUMAN, MOUSE, RAT): TACR1
ZANAMIVIR: XK
(12E,20Z,18S)-8-HYDROXYVARIABILIN: GLRA3, GLRA1
TZP-102: GHSR
ONO-9910539: LPAR1
C-RAF ANTISENSE OLIGONUCLEOTIDE ISIS 5132: RAF1
OCTOTROPINE METHYLBROMIDE: CHRM3, CHRM1, CHRM2, CHRM5
MK-3697: HCRTR2, HCRTR1
GAL-B2-DPEG24: GALR1, GALR2
INSULIN, NEUTRAL: INSR
VITAMIN D3 ANALOGUE ILX23-7553: VDR
[125I]PYY-(3-36) (HUMAN): NPY2R
[125I]NEUROMEDIN U-8 (PIG): NMUR1, NMUR2
ROPINIROLE: DRD3, DRD2, DRD4, CYP2D6
  An indolone that has formula C16H24N2O. (Chemical Entities of Biological Interest Ontology, CHEBI_8888)
SKA-111: KCNN4
PAMP-20: MRGPRX2
YM-75440: FDFT1
[125I]DTYR-GLY-[(NLE28,31)CCK-26-33: CCKAR, CCKBR
COMPOUND 245A: HCAR2
CP-609,754: FNTA, FNTB
COMPOUND 9 [PMID: 11606127]: CYP2C18
ΚM-CONOTOXIN RIIIK: KCNA2
FSH DEGLYCOSYLATED Α/Β: FSHR
PROGRAMMED CELL DEATH 1 LIGAND 1: PDCD1
ANGIOPOIETIN-4: TEK
(20S,21R)-FLUOROCAMPTOTHECIN: TOP1
COMPOUND 19 [PMID: 19191557]: FDFT1
HUJ591 111IN: FOLH1
